Disease: Unintentional Material Aspiration
Species: Homo sapiens
Database: DisGeNET, all sources
UMLS: C2827071
Class: Finding

Score 0.1 to 0.3 (13):
GLRA1, GM2A, HEXA, LAMA2, MID1, ATXN8OS, MATR3, GPHN, SPECC1L, ADNP, LRP12, SYCE1, ATXN8
